Gene list: cognition
Species: Homo sapiens
Database: Harmonizome dataset GO Biological Process Annotations 2015
Description: Intellectual or mental process whereby an organism becomes aware of or obtains knowledge. (Experimental Factor Ontology, EFO_0003925)
Link: http://amigo.geneontology.org/amigo/term/GO:0050890
Set type: biological process

Genes (228):
MEF2C, DRD5, NTAN1, AAAS, GPR155, EGR2, ITPR3, SCT, GLP1R, CLN8, PLK2, PTGS2, BCHE, HLA-DRA, STRA6, MAPK8IP2, DBH, SLC12A5, CLN3, SERPINF1, PRKN, PRKCG, ADORA1, TAC1, LHCGR,
TTC8, CUX2, BBS4, RELN, NTRK2, NLGN4Y, EPHB2, TNR, CALB1, LRRN4, NGF, NRXN2, ADRA1B, CYFIP1, CNTNAP2, AMFR, VLDLR, CHRNB2, TACR1, NLGN3, DRD4, SHC3, PLA2G6, GNAS, ADCY1,
LHX8, GABRA5, APP, SLC17A7, GPI, PDE8B, COMT, NF1, CRHBP, CDK5, APBB1, TMPRSS11E, TACR2, PSEN1, CBR3, ATXN1, TANC1, CHMP2B, PRKAR2B, SLC6A1, CNTN2, BTBD9, ITGA5, DEAF1, S100B,
PRNP, GIP, KIT, GTF2A1L, VIP, CNR1, FOS, SGK1, ABCA7, FEN1, MUSK, IGF2, HTR2A, PSEN2, LCE1D, HTR6, ST3GAL4, SRF, ITGB1, FGF13, PTN, CHL1, DGCR2, THRA, DRD1,
TH, GRIN2B, RGS14, NPS, PAK5, PTCHD1, JPH3, ATP1A2, GRIN2A, CAMK4, ATAD1, TUSC3, PDE1B, NRXN1, GALR2, PAIP2, HIF1A, MECP2, PDE4D, RIN1, DCDC2, ZNF385A, RIC8A, SLC24A2, ITGA3,
OXT, SHANK3, DRD2, CRTC1, CHD7, KCNAB1, AFF2, PAFAH1B1, IFT20, RP9, MDK, CHRM1, TMOD2, HRAS, GRIN1, OXTR, GPRASP3, CHRNA4, DBI, CRH, SLC1A4, FYN, GMFB, PTEN, POMK,
DOP1B, EGFR, RCAN2, HTT, GM2A, PLCB1, HMGCR, CTNND2, NTRK1, NETO1, NEUROD2, GALR3, FZD9, CACNA1C, JUN, SYNGAP1, CHST10, DLG4, HRH2, FOXB1, PPP1R1B, DRD3, GRIA1, NRXN3, SLC6A4,
PRKAR1B, PTPRZ1, SORCS3, RASGRF1, JAKMIP1, GRM4, BDNF, EIF4EBP2, ITGA8, CTNS, ATP8A1, PRKCZ, RPS6KB1, SHANK1, CPEB3, NRAS, PPT1, ADRB1, UCN, NIPBL, SHROOM4, KRAS, IL1RN, SLC11A2, AMPH,
BTG2, ABL2, FOSL1, BRAF, FOXP2, NLGN4X, ARC, CREB1, HRH1, CRHR1, OR52B4, PPP3CB, HOXA1, NTF4, ADCY8, ADAM2, GRM5, EGR1, ATP1A3, NQO2, SHANK2, GRM7, VDAC1, PJA2, HRH3,
KLK8, MAGT1, JPH4
